Organism: Homo sapiens
Source: miEAA, NPInter mature

microRNAs (26):
- hsa-miR-10b-3p
- hsa-miR-124-3p
- hsa-miR-1305
- hsa-miR-181d-5p
- hsa-miR-191-3p
- hsa-miR-196a-3p
- hsa-miR-302a-3p
- hsa-miR-302b-3p
- hsa-miR-302c-3p
- hsa-miR-302d-3p
- hsa-miR-302e
- hsa-miR-331-3p
- hsa-miR-346
- hsa-miR-372-3p
- hsa-miR-373-3p
- hsa-miR-488-3p
- hsa-miR-506-3p
- hsa-miR-520a-3p
- hsa-miR-520b-3p
- hsa-miR-520c-3p
- hsa-miR-520d-3p
- hsa-miR-520e-3p
- hsa-miR-543
- hsa-miR-655-3p
- hsa-miR-665
- hsa-miR-744-3p

microRNA set: ZCCHC24
